GOBP_INTRACELLULAR_TRANSPORT
Homo sapiens, MSigDB 2026.2.Hs, GO biological process

intracellular transport

Exact source: GO:0046907

Members (1357):
AAAS, ABCA1, ABCA12, ABCA2, ABCB10, ABCD1, ABCD2, ABCD3, ABCD4, ABCG1, ACAP2, ACBD3, ACD, ACTN2, ACTN4, ACTR10, ACTR1A, ACTR1B, ADAR, ADRB2, AGAP2, AGFG1, AGK, AHCTF1, AIFM1,
AKAP5, AKAP8L, AKIRIN2, AKT1, AKTIP, ALDH7A1, ALKBH5, ALMS1, ALS2, ALS2CL, ALYREF, ANK1, ANKFY1, ANKLE1, ANKRD27, ANKRD50, ANP32A, ANP32B, ANP32CP, ANXA2, ANXA8, ANXA8L1, AP1AR, AP1B1, AP1G1,
AP1G2, AP1M1, AP1M2, AP1S1, AP1S2, AP1S3, AP2A1, AP2A2, AP2B1, AP2M1, AP2S1, AP3B1, AP3B2, AP3D1, AP3M1, AP3M2, AP3S1, AP3S2, AP4B1, AP4E1, AP4M1, AP5B1, AP5M1, AP5S1, AP5Z1,
APBA1, APOD, APP, APPBP2, APPL1, APPL2, ARCN1, ARF1, ARF3, ARF4, ARF5, ARF6, ARFGAP3, ARFIP1, ARFIP2, ARFRP1, ARHGAP1, ARHGAP21, ARHGAP44, ARHGAP8, ARHGEF2, ARL1, ARL11, ARL14, ARL17B,
ARL4A, ARL4C, ARL4D, ARL5A, ARL5B, ARL5C, ARL6, ARL8A, ARL8B, ARMC10, ARMCX1, ARMCX2, ARMCX3, ARMCX6, ARRB1, ARSB, ARV1, ASF1A, ASF1B, ASPH, ASPSCR1, ATF2, ATG14, ATG16L1, ATG5,
ATP13A2, ATP1B1, ATP2A1, ATP2A2, ATP2A3, ATP6AP1, ATP6V0D1, ATP6V0D2, ATP9A, ATXN1, B3GAT3, BAG3, BAIAP3, BARD1, BCAP29, BCAP31, BCL3, BECN1, BECN2, BET1, BET1L, BICD1, BICD2, BICDL1, BICDL2,
BIN1, BLOC1S1, BLOC1S2, BLOC1S3, BLOC1S4, BLOC1S5, BLOC1S6, BLTP1, BLTP3B, BMP4, BORCS5, BORCS6, BORCS7, BORCS8, BTBD8, BUD23, C17orf75, C2CD5, C9orf72, CABP1, CALR, CAMK1, CAMSAP3, CASC3, CBLB,
CCDC186, CCDC22, CCDC88A, CCDC88B, CCDC88C, CCDC91, CCDC93, CCHCR1, CCS, CCZ1, CCZ1B, CD24, CD36, CD63, CD74, CD81, CDAN1, CDC42, CDC50A, CDC50B, CDH1, CDK1, CDKN1A, CDKN1B, CDKN2A,
CDR2L, CEP131, CEP290, CERT1, CES1, CETN2, CETN3, CFL1, CHCHD4, CHM, CHML, CHMP1A, CHMP1B, CHMP2A, CHMP2B, CHMP3, CHMP4A, CHMP4B, CHMP4BP1, CHMP4C, CHMP5, CHMP6, CHMP7, CHP1, CHP2,
CHRM1, CHTOP, CIDEB, CILK1, CITED1, CLEC16A, CLIP3, CLMN, CLN3, CLN5, CLTA, CLTB, CLTC, CLTCL1, CLU, CMTM6, CNIH4, COG3, COG7, COMMD1, COMMD10, COMMD2, COMMD3, COMMD4, COMMD5,
COMMD6, COMMD7, COMMD8, COMMD9, COPA, COPB1, COPB2, COPG1, COPG2, COPZ1, COPZ2, CORO1C, CORO7, CPSF6, CPT1A, CPT1B, CPT2, CRACR2A, CREB3L2, CRYAA, CRYAB, CRYZL2P-SEC16B, CSE1L, CSNK1D, CSPG5,
CTAGE1, CTAGE15, CTAGE4, CTAGE6, CTAGE8, CTAGE9, CTSA, CTTN, CUL3, DAB2, DAW1, DCLK1, DCTN1, DCTN2, DDX19A, DDX19B, DDX25, DDX39A, DDX39B, DENND10, DENND1A, DENND1B, DENND1C, DENND2A, DENND3,
DENND5A, DESI1, DHX9, DLG2, DMAP1, DMXL1, DMXL2, DNAJC13, DNAJC15, DNAJC19, DNAJC27, DNLZ, DOCK7, DOP1A, DOP1B, DPY30, DST, DTNBP1, DTX3L, DYNC1H1, DYNC1I1, DYNC1I2, DYNC1LI1, DYNC1LI2, DYNC2H1,
DYNC2I1, DYNC2I2, DYNC2LI1, DYNLL1, DYNLL2, DYNLRB1, DYNLRB2, DYNLT1, DYNLT2B, DYNLT3, E2F3, ECT2, EEA1, EFCAB7, EGR2, EHBP1, EHBP1L1, EHD1, EHD2, EHD3, EHD4, EIF2D, EIF4A3, EIF4E, EIF4ENIF1,
EIF6, EIPR1, ELAVL1, EMD, EMP2, ENTR1, ENY2, EP300, EPG5, EPS15, EPS15L1, ERC1, ERGIC2, ERGIC3, ERH, ERP29, EVI5, EXOC6, EXOC6B, EXPH5, EZR, F8A1, F8A2, F8A3, FABP3,
FAM170A, FAM53A, FAM53B, FAM53C, FAM76B, FAM91A1, FERMT1, FEZ1, FHIP1A, FHIP1B, FHIP2A, FLNA, FLOT2, FLVCR1, FMN2, FMR1, FNBP1L, FRAT1, FUZ, FYCO1, FYTTD1, GAK, GAS1, GAS6, GBF1,
GCC2, GCKR, GFER, GGA1, GGA2, GGA3, GLE1, GLTP, GNAS, GNPTAB, GNPTG, GOLGA2, GOLT1A, GOLT1B, GOPC, GOSR1, GPIHBP1, GPN1, GPN3, GPR45, GPRASP1, GRAMD1A, GRAMD1B, GRAMD1C, GRIP1,
GRIP2, GRIPAP1, GRK2, GRN, GRPEL1, GRPEL2, GSK3B, HAP1, HCLS1, HDAC3, HDAC6, HEATR3, HEATR5A, HEATR5B, HERC2, HGS, HGSNAT, HHEX, HIF1A, HIKESHI, HMGXB4, HNRNPA1, HNRNPA2B1, HNRNPU, HOOK1,
HOOK2, HOOK3, HSBP1, HSP90AA1, HSPA1A, HSPA4, HSPA5, HSPA8, HSPA9, HSPB1, HSPD1, HTT, HYAL2, HYOU1, ICE1, IER3IP1, IFI27, IFT122, IFT140, IFT172, IFT20, IFT22, IFT25, IFT27, IFT38,
IFT43, IFT46, IFT52, IFT54, IFT56, IFT57, IFT70A, IFT70B, IFT74, IFT80, IFT81, IFT88, IGF2R, IL1B, IL33, INPP5F, INSIG1, INTU, IPO11, IPO13, IPO4, IPO5, IPO7, IPO8, IPO9,
IRGM, ITSN1, ITSN2, IWS1, JAK2, JUP, KHDRBS1, KIF12, KIF13A, KIF13B, KIF14, KIF15, KIF16B, KIF17, KIF18A, KIF18B, KIF19, KIF1A, KIF1B, KIF1C, KIF20A, KIF20B, KIF21A, KIF21B, KIF22,
KIF23, KIF25, KIF27, KIF28P, KIF2A, KIF2B, KIF2C, KIF3A, KIF3B, KIF3C, KIF4A, KIF5A, KIF5B, KIF5C, KIF6, KIF7, KIF9, KIFAP3, KIFBP, KIFC1, KIFC2, KLHL12, KLHL20, KPNA1, KPNA2,
KPNA3, KPNA4, KPNA5, KPNA6, KPNA7, KPNB1, KXD1, LAMP1, LAMP2, LAMTOR1, LAPTM4B, LAPTM5, LCA5, LCA5L, LCP1, LDLR, LDLRAP1, LEP, LEPROT, LEPROTL1, LINC01134, LMAN1, LMAN1L, LMAN2, LMAN2L,
LMNA, LMNB1, LMNB2, LMTK2, LONP2, LRP1, LRPPRC, LRRC7, LRRK2, LSG1, LTV1, LUZP4, LYSET, LYST, LZTS2, M6PR, MAGEL2, MAGOH, MAGOHB, MAK, MALT1, MAP1A, MAP1S, MAP2, MAP2K1,
MAP2K2, MAP6, MAP6D1, MAPK1, MAPK15, MAPK3, MAPK8IP3, MAPT, MAVS, MCFD2, MCM3AP, MDFIC, MDM2, MECP2, MFSD1, MGARP, MGRN1, MIA2, MIA3, MICALL1, MICALL2, MIR17, MIR185, MIR27B, MLC1,
MLLT6, MLPH, MMP12, MON1A, MON1B, MON2, MPC1, MPC1L, MPC2, MPDZ, MPPE1, MREG, MRLN, MSN, MTCH1, MTCH2, MTM1, MTMR2, MTMR4, MTX2, MVB12A, MVB12B, MX2, MYBPC3, MYLK2,
MYO10, MYO19, MYO1D, MYO5A, MYO5B, MYO6, MYRIP, NAGPA, NAPA, NAPB, NAPG, NBR1, NCBP1, NCBP2, NCBP2L, NCBP3, NCOA4, NDC1, NDE1, NDEL1, NDFIP1, NDFIP2, NDRG4, NDUFA13, NEAT1,
NEDD4, NEFH, NEFL, NEMF, NETO1, NF2, NFKBIA, NGFR, NHERF1, NMD3, NOP9, NOTCH1, NPAP1, NPC1, NPC2, NPM1, NPTX1, NRBP1, NRDE2, NSF, NSG1, NSUN2, NUDC, NUMA1, NUP107,
NUP133, NUP153, NUP155, NUP160, NUP188, NUP205, NUP210, NUP214, NUP35, NUP37, NUP42, NUP43, NUP50, NUP54, NUP58, NUP62, NUP62CL, NUP85, NUP88, NUP93, NUP98, NUS1, NUTF2, NXF1, NXF2,
NXF2B, NXF3, NXF5, NXT1, NXT2, OAZ1, OAZ2, OAZ3, OCA2, OPA1, OSBP, OSBPL1A, OSBPL2, PABPN1, PAFAH1B1, PAM16, PARK7, PCID2, PCM1, PCNT, PCSK9, PDCD10, PDCD6, PDCD6IP, PEF1,
PEX1, PEX10, PEX12, PEX13, PEX14, PEX16, PEX19, PEX2, PEX26, PEX3, PEX39, PEX5, PEX5L, PEX6, PEX7, PGAP1, PHAX, PHB2, PHETA1, PHETA2, PICALM, PICK1, PIK3C3, PIK3R1, PIK3R2,
PIK3R4, PIKFYVE, PINK1, PIP4K2A, PKD1, PLA2G3, PLA2G4E, PLEKHA8, PLEKHA8P1, PLEKHF1, PLEKHF2, PLEKHM1, PLK3, PLN, POLDIP3, POM121, POM121B, POM121C, POM121L2, POPDC1, PPFIA2, PPP1R10, PPP6C, PREB, PREPL,
PRICKLE1, PRKCD, PRKD1, PRKN, PRP4K, PRR5L, PSAP, PTPN1, PTPN14, PTPN23, PTTG1IP, PURA, RAB10, RAB11A, RAB11B, RAB11FIP3, RAB11FIP4, RAB12, RAB13, RAB14, RAB17, RAB18, RAB19, RAB1A, RAB1B,
RAB1C, RAB20, RAB21, RAB22A, RAB23, RAB24, RAB27B, RAB28, RAB29, RAB2A, RAB31, RAB32, RAB35, RAB38, RAB3GAP2, RAB41, RAB43, RAB4B, RAB5A, RAB5B, RAB5C, RAB6A, RAB6B, RAB6C, RAB6D,
RAB7A, RAB7B, RAB8A, RAB8B, RAB9A, RAB9B, RABGEF1, RABGGTA, RABL2A, RABL2B, RABL3, RAE1, RAMP1, RAMP2, RAMP3, RAN, RANBP1, RANBP17, RANBP2, RANBP3, RANBP3L, RANBP6, RANGAP1, RANGRF, RAPGEF3,
RASSF9, RBM10, RBM15B, RBM22, RBM33, RBM4, RBM8A, RBSN, RCSD1, RDX, RELCH, REPS1, REPS2, RFTN1, RGP1, RGPD1, RGPD2, RGPD3, RGPD4, RGPD5, RGPD6, RGPD8, RGS14, RHOB, RHOBTB3,
RHOT1, RHOT2, RIC1, RILP, RILPL1, RILPL2, RIMS1, RIMS2, RINT1, RIOK2, RIPOR1, RITA1, RNF126, RNF139, ROMO1, RPAIN, RPGR, RPH3A, RPH3AL, RPL23, RPS15, RSRC1, RTN2, RUFY1, RUFY3,
RUFY4, SAMM50, SAR1A, SAR1B, SARNP, SCAP, SCARB2, SCFD1, SCFD2, SCG5, SCP2, SCRIB, SCYL2, SDAD1, SDCBP2, SEC13, SEC16A, SEC16B, SEC22A, SEC22B, SEC22C, SEC23A, SEC23B, SEC23IP, SEC24A,
SEC24B, SEC24C, SEC24D, SEC31A, SEC31B, SEC61A1, SEC61A2, SEC61B, SEC61G, SEC62, SEC63, SEH1L, SELENOS, SEM1, SEPTIN8, SERAC1, SETD2, SFN, SFPQ, SFXN1, SFXN2, SFXN3, SFXN4, SFXN5, SGPP1,
SGSM2, SGSM3, SH3TC2, SHISA5, SIL1, SIRT6, SIRT7, SLC17A9, SLC25A13, SLC25A15, SLC25A2, SLC25A20, SLC25A24, SLC25A29, SLC25A38, SLC25A39, SLC25A40, SLC30A2, SLC30A3, SLC30A4, SLC45A1, SLC66A2, SLN, SLU7, SMAD3,
SMG1, SMG5, SMG6, SMG7, SMURF1, SNAP23, SNAPIN, SNF8, SNUPN, SNX1, SNX10, SNX11, SNX12, SNX13, SNX15, SNX16, SNX17, SNX18, SNX2, SNX27, SNX3, SNX30, SNX31, SNX32, SNX33,
SNX4, SNX5, SNX6, SNX7, SNX8, SNX9, SOD1, SORCS2, SORL1, SORT1, SP100, SPAG17, SPAG5, SPAG9, SPAST, SPG11, SPIRE1, SPIRE2, SPRN, SPTBN5, SQSTM1, SRC, SRP14, SRP54, SRPRA,
SRSF10, SRSF3, SSB, SSR1, SSR2, SSR3, SSR4, SSX2IP, STAM, STAM2, STAR, STARD3, STARD4, STAT3, STAU1, STAU2, STBD1, STEEP1, STK11, STK3, STK4, STRADA, STRADB, STRIT1, STX10,
STX11, STX12, STX16, STX17, STX18, STX19, STX1A, STX1B, STX2, STX3, STX4, STX5, STX6, STX7, STX8, STXBP1, STXBP2, STXBP3, SUFU, SUMO1, SUN1, SUN2, SURF4, SYBU, SYK,
SYNDIG1, SYNE1, SYNE2, SYNE3, SYNRG, SYS1, SYT4, SYT7, SYTL1, SYTL2, SYTL3, SYTL4, SYTL5, TACC1, TACC2, TACC3, TANC2, TAP1, TAP2, TARDBP, TBC1D10A, TBC1D10B, TBC1D10C, TBC1D13, TBC1D14,
TBC1D17, TBC1D20, TBC1D23, TBC1D5, TENM1, TERF2, TERT, TEX261, TFG, TGFB1, TGFBRAP1, THOC1, THOC2, THOC3, THOC5, THOC6, THOC7, THRSP, TIMM10, TIMM10B, TIMM13, TIMM17A, TIMM17B, TIMM21, TIMM22,
TIMM23, TIMM23B, TIMM29, TIMM44, TIMM50, TIMM8A, TIMM8B, TIMM9, TINAGL1, TMCC1, TMCO6, TMED1, TMED10, TMED2, TMED3, TMED4, TMED5, TMED6, TMED7, TMED9, TMEM106B, TMEM108, TMEM201, TMEM230, TMEM41B,
TMEM50A, TMEM50B, TMEM53, TMEM87A, TMEM87B, TMEM94, TMEM97, TMF1, TNNC1, TNPO1, TNPO2, TNPO3, TOM1, TOMM20, TOMM20L, TOMM22, TOMM34, TOMM40, TOMM40L, TOMM7, TOMM70, TPCN2, TPR, TRAF3IP2, TRAK1,
TRAK2, TRAM1, TRAM1L1, TRAM2, TRAPPC1, TRAPPC10, TRAPPC11, TRAPPC12, TRAPPC13, TRAPPC2, TRAPPC2B, TRAPPC2L, TRAPPC3, TRAPPC3L, TRAPPC4, TRAPPC5, TRAPPC6A, TRAPPC6B, TRAPPC8, TRAPPC9, TRARG1, TRIM23, TRIM27, TRIM28, TRIM37,
TRIM46, TRIM58, TRIP11, TSC2, TSG101, TSNARE1, TSPO2, TTC21A, TTC21B, TUB, TUBA1A, TUBA1B, TUBA1C, TUBB, TULP3, UBAP1, UBB, UBE2I, UBE2O, UBR5, UBXN6, UCP1, UCP2, UCP3, UFM1,
UHMK1, UNC93B1, UPF1, UPF2, USE1, USO1, USP7, USP9X, UXT, VAMP2, VAMP3, VAMP4, VAMP7, VAPA, VAPB, VCP, VDAC1, VDAC2, VDAC3, VIPAS39, VPS11, VPS13A, VPS13B, VPS13C, VPS16,
VPS18, VPS25, VPS26A, VPS26B, VPS26C, VPS28, VPS29, VPS33A, VPS33B, VPS35, VPS35L, VPS36, VPS37A, VPS37B, VPS37C, VPS37D, VPS39, VPS41, VPS45, VPS4A, VPS4B, VPS50, VPS51, VPS52, VPS53,
VPS54, VPS8, VTA1, VTI1A, VTI1B, WASF1, WASH3P, WASH6P, WASHC1, WASHC2A, WASHC2C, WASHC3, WASHC4, WASHC5, WASL, WDPCP, WDR11, WDR19, WDR35, WDR81, WDR91, WHAMM, WIPF3, WIPI1, WLS,
WNK1, XBP1, XPO1, XPO4, XPO5, XPO6, XPO7, XPOT, YIF1A, YIF1B, YIPF4, YIPF5, YIPF6, YIPF7, YKT6, YTHDC1, YWHAB, YWHAE, YWHAH, ZC3H11A, ZC3H11B, ZC3H11C, ZC3H11D, ZC3H12A, ZDHHC2,
ZFAND1, ZFAND2B, ZFYVE16, ZFYVE9, ZIC1, ZPR1, ZW10
